GO term: transcription elongation factor complex
Species: Bos taurus
Database: Gene Ontology annotations
Description: Any protein complex that interacts with RNA polymerase II to increase (positive transcription elongation factor) or reduce (negative transcription elongation factor) the rate of transcription elongation.
Identifier: GO:0008023
Parent terms: is a nuclear protein-containing complex; part of nucleoplasm
Child terms with annotated genes: cyclin/CDK positive transcription elongation factor complex (7); Cdc73/Paf1 complex (6); NELF complex (4); DSIF complex (2); super elongation complex (4); FACT complex (4); elongin complex (7)
Aspect: cellular component
Evidence codes: IBA biological aspect of ancestor; IEA electronic annotation; ISS sequence or structural similarity

Genes annotated directly (8):
- CDK9 (cyclin dependent kinase 9): part of, IEA; ISS
- EAF1 (ELL associated factor 1): part of, IBA
- ELL3 (elongation factor for RNA polymerase II 3): part of, IEA; ISS; IBA
- ELOF1 (elongation factor 1): part of, IBA
- ELP4 (elongator acetyltransferase complex subunit 4): part of, ISS
- G3X796: part of, IEA; IBA
- ICE2 (interactor of little elongation complex ELL subunit 2): part of, IEA; ISS
- MLLT3 (MLLT3 super elongation complex subunit): part of, IBA; IEA

Genes annotated directly: part of, IEA (8):
- AFF1 (ALF transcription elongation factor 1)
- EAF2 (ELL associated factor 2)
- ELL (elongation factor for RNA polymerase II)
- ELL2 (elongation factor for RNA polymerase II 2)
- ERCC6 (ERCC excision repair 6, chromatin remodeling factor)
- ICE1 (interactor of little elongation complex ELL subunit 1)
- NUFIP1 (nuclear FMR1 interacting protein 1)
- ZC3H8 (zinc finger CCCH-type containing 8)

Further genes annotated to more specific terms (30):
- E1BJ20
- G3MXN8
- SUPT4H1 (SPT4 homolog, DSIF elongation factor subunit)
- CDK13 (cyclin dependent kinase 13)
- CCNT2 (cyclin T2)
- SSRP1 (structure specific recognition protein 1)
- ELOA (elongin A)
- RTF1 (RTF1 homolog, Paf1/RNA polymerase II complex component)
- NELFB (negative elongation factor complex member B)
- AFF3 (ALF transcription elongation factor 3)
- SUPT16H (SPT16 homolog, facilitates chromatin remodeling subunit)
- ELOB (elongin B)
- TONSL (tonsoku like, DNA repair protein)
- EPOP (elongin BC and polycomb repressive complex 2 associated protein)
- CCNT1 (cyclin T1)
- PAF1 (PAF1 homolog, Paf1/RNA polymerase II complex component)
- CDC73 (cell division cycle 73)
- CTR9 (CTR9 homolog, Paf1/RNA polymerase II complex component)
- NELFCD (negative elongation factor complex member C/D)
- CDK12 (cyclin dependent kinase 12)
- ELOC (elongin C)
- SKIC8 (SKI8 subunit of superkiller complex)
- MMS22L (MMS22 like, DNA repair protein)
- SUPT5H (SPT5 homolog, DSIF elongation factor subunit)
- LEO1 (LEO1 homolog, Paf1/RNA polymerase II complex component)
- SNW1 (SNW domain containing 1)
- NELFA (negative elongation factor complex member A)
- NELFE (negative elongation factor complex member E)
- RB1 (RB transcriptional corepressor 1)
- LOC132343864 (elongin-B-like)
